GO term: fucose metabolic process
Species: Rattus norvegicus
Database: Gene Ontology annotations
Description: The chemical reactions and pathways involving fucose, or 6-deoxygalactose, which has two enantiomers, D-fucose and L-fucose.
Identifier: GO:0006004
Synonyms: fucose metabolism
Parent terms: is a hexose metabolic process
Child terms with annotated genes: L-fucose metabolic process (2)
Aspect: biological process
Evidence codes: IBA biological aspect of ancestor; IEA electronic annotation; ISO sequence orthology; NAS non-traceable author statement

Genes annotated directly (3):
- Fuca1 (alpha-L-fucosidase 1): involved in, NAS PMID:2482732; IEA; IBA; ISO
- Fuca2 (alpha-L-fucosidase 2): involved in, IEA; IBA; ISO
- Fuom (fucose mutarotase): involved in, IBA; IEA; ISO

Further genes annotated to more specific terms (2):
- Fpgt (fucose-1-phosphate guanylyltransferase)
- Hsd17b14 (hydroxysteroid (17-beta) dehydrogenase 14)
